Organism: Mus musculus
Source: Gene Ontology annotations
Aspect: biological process
Evidence codes: IBA biological aspect of ancestor; IDA direct assay; IEA electronic annotation; IGI genetic interaction; IMP mutant phenotype; ISO sequence orthology; TAS traceable author statement

Genes annotated directly (27):
- Ryk (receptor-like tyrosine kinase): involved in, TAS PMID:23517308; IEA
- Vangl2: acts upstream of or within, IMP (occurs in auditory hair cell; occurs in organ of Corti) PMID:16116426; IGI with Dvl2 PMID:16571627; IMP PMID:16571627; IGI with Wnt5a (occurs in cochlea) PMID:17433286; 14 more | involved in, IMP (part of dopaminergic neuron axon guidance; part of serotonergic neuron axon guidance) PMID:21106844; IBA
- Fzd2 (frizzled class receptor 2): acts upstream of or within, IGI with Fzd1 PMID:20940229; IGI with Vangl2 PMID:20940229
- Wnt7a (WNT family member 7A): involved in, IEA; ISO
- Celsr3 (cadherin, EGF LAG seven-pass G-type receptor 3): involved in, IMP (part of dopaminergic neuron axon guidance; part of serotonergic neuron axon guidance) PMID:21106844
- Fzd1 (frizzled class receptor 1): acts upstream of or within, IGI with Fzd2 PMID:20940229; IGI with Vangl2 PMID:20940229
- Ptk7 (PTK7 protein tyrosine kinase 7): acts upstream of or within, IGI with Celsr1 (part of neural tube closure; occurs in central nervous system) PMID:20704721; IGI with Vangl2 (part of neural tube closure; occurs in central nervous system) PMID:20704721
- Ccdc88c (coiled-coil domain containing 88C): acts upstream of or within, IMP PMID:33929515
- Wnt11 (WNT family member 11): acts upstream of or within, IGI with Wnt5a (part of mediolateral intercalation; occurs in notochord) PMID:25813538
- Celsr1 (cadherin, EGF LAG seven-pass G-type receptor 1): acts upstream of or within, IGI with Ptk7 (part of neural tube closure; occurs in central nervous system) PMID:20704721; IGI with Vangl2 (part of neural tube closure; occurs in central nervous system) PMID:20704721
- Sfrp2 (secreted frizzled-related protein 2): acts upstream of or within, IGI with Sfrp5 PMID:18257070; IGI with Vangl2 PMID:18257070; IGI with Sfrp1 PMID:18257070
- Dvl2 (dishevelled segment polarity protein 2): acts upstream of or within, IGI with Dvl1 (occurs in auditory hair cell; occurs in organ of Corti) PMID:16116426; IGI with Vangl2 PMID:16571627; IGI with Dvl1 PMID:16571627; IMP PMID:16571627 | involved in, IEA; ISO
- Grhl3 (grainyhead like transcription factor 3): acts upstream of or within, IGI with Vangl2 (part of neural tube closure; occurs in central nervous system) PMID:20643356
- Dvl1 (dishevelled segment polarity protein 1): acts upstream of or within, IDA PMID:14966280; IGI with Csnk1e PMID:14966280; IGI with Dvl2 (occurs in auditory hair cell; occurs in organ of Corti) PMID:16116426; IMP (occurs in auditory hair cell; occurs in organ of Corti) PMID:16116426; 1 more | involved in, IEA
- Dvl3 (dishevelled segment polarity protein 3): acts upstream of or within, IGI with Vangl2 (occurs in auditory hair cell; occurs in cochlea) PMID:19008950; IGI with Vangl2 (part of neural tube closure) PMID:19008950 | involved in, IEA; ISO
- Sfrp5 (secreted frizzled-related sequence protein 5): acts upstream of or within, IGI with Sfrp2 PMID:18257070; IGI with Vangl2 PMID:18257070; IGI with Sfrp1 PMID:18257070
- Rac1 (Rac family small GTPase 1): acts upstream of or within, IGI with Wnt5a PMID:18953410
- Fzd3 (frizzled class receptor 3): involved in, IMP (part of dopaminergic neuron axon guidance; part of serotonergic neuron axon guidance) PMID:21106844; IEA
- Ror2 (receptor tyrosine kinase-like orphan receptor 2): acts upstream of or within, IMP PMID:18606138
- Sfrp1 (secreted frizzled-related protein 1): acts upstream of or within, IGI with Sfrp2 PMID:18257070; IGI with Sfrp5 PMID:18257070; IGI with Vangl2 PMID:18257070; IDA PMID:18371946
- Med12 (mediator complex subunit 12): acts upstream of or within, IMP (occurs in embryo) PMID:20630950
- Prickle1: involved in, IMP PMID:29450535; IMP (part of axis elongation) PMID:33144400
- Wnt5a (WNT family member 5A): acts upstream of or within, IGI with Vangl2 (occurs in cochlea) PMID:17433286; IMP (occurs in cochlea) PMID:17433286; IGI with Rac1 PMID:18953410; IDA PMID:19056682; 18 more | involved in, IMP (part of chemorepulsion of dopaminergic neuron axon; part of chemoattraction of serotonergic neuron axon) PMID:21106844; TAS PMID:23517308
- Cthrc1 (collagen triple helix repeat containing 1): acts upstream of or within, IMP PMID:18606138
- Fzd6 (frizzled class receptor 6): acts upstream of or within, IDA PMID:18606138 | involved in, IEA
- Wnt9b (WNT family member 9B): acts upstream of or within, IMP PMID:19543268
- Wnt7b (WNT family member 7B): involved in, IMP (part of chemoattraction of dopaminergic neuron axon) PMID:21106844

GO term: Wnt signaling pathway, planar cell polarity pathway
A type of non-canonical Wnt signaling pathway in which Wnt binding to its receptor on the surface of a target cell results in the activation small G proteins such as Rho, Rac, and Cdc42 which, in turn activate effectors, including C-Jun N-terminal kinase (JNK) and Rho kinase (Rok). The signaling ends with change in the transcription of target genes and/or reorganisation of the cytoskeleton.
Identifier: GO:0060071
Synonyms: PCP pathway; planar cell polarity pathway; Wnt receptor signaling pathway, planar cell polarity pathway; Wnt receptor signalling pathway, planar cell polarity pathway; Wnt-activated signaling pathway, planar cell polarity pathway
Parent terms: is a non-canonical Wnt signaling pathway
